Compounds and their targets, Probes & Drugs
Organism: Homo sapiens

PD228992: RORC (biochemical pActivity 4.75)
PD232409: RORC (biochemical pActivity 4.75)
PD233405: RORC (biochemical pActivity 4.75)
PD227031: RORC (biochemical pActivity 4.75); ALDH1A1 (biochemical pActivity 4.6); MAPT (biochemical pActivity 4.55)
dRRM-1: RORC (biochemical pActivity 4.75); ALDH1A1 (biochemical pActivity 5.5); LMNA (biochemical pActivity 5.65)
WAY-301139: RORC (biochemical pActivity 4.75); AMPC (biochemical pActivity 4.2); FTL (biochemical pActivity 4.9)
WAY-301583: RORC (biochemical pActivity 4.75); AMPC (biochemical pActivity 6.2)
ML090 Analog: RORC (biochemical pActivity 4.75); DYRK1A (biochemical pActivity 6.74)
WAY-611585: RORC (biochemical pActivity 4.75); F2 (biochemical pActivity 5.96); KDM4E (biochemical pActivity 4.4)
WAY-278537: RORC (biochemical pActivity 4.75); FTL (biochemical pActivity 4.45)
PD229181: RORC (biochemical pActivity 4.75); FTL (biochemical pActivity 4.5)
WAY-349941: RORC (biochemical pActivity 4.75); LMNA (biochemical pActivity 4.6)
WAY-348718: RORC (biochemical pActivity 4.75); LMNA (biochemical pActivity 4.8)
PD228343: RORC (biochemical pActivity 4.75); MAPT (biochemical pActivity 4.55)
PD227530: RORC (biochemical pActivity 4.75); MAPT (biochemical pActivity 4.9); L3MBTL1 (biochemical pActivity 6.1)
PD225999: RORC (biochemical pActivity 4.75); POLB (biochemical pActivity 6.05)
WAY-347660: RORC (biochemical pActivity 4.75); RAB9A (biochemical pActivity 5.45)
WAY-626222: RORC (biochemical pActivity 4.78)
WAY-627254: RORC (biochemical pActivity 4.78); ALDH1A1 (biochemical pActivity 4.55)
WAY-359886: RORC (biochemical pActivity 4.78); FFP (biochemical pActivity 4.3)
PD228667: RORC (biochemical pActivity 4.78); POLB (biochemical pActivity 6.85)
Crotoniazide: RORC (biochemical pActivity 4.8)
WAY-631335: RORC (biochemical pActivity 4.8)
WAY-626338: RORC (biochemical pActivity 4.8)
WAY-384234: RORC (biochemical pActivity 4.8)
WAY-311476: RORC (biochemical pActivity 4.8)
PD226933: RORC (biochemical pActivity 4.8)
PD228865: RORC (biochemical pActivity 4.8)
PD233191: RORC (biochemical pActivity 4.8)
PD233432: RORC (biochemical pActivity 4.8)
LAURETH 4: RORC (biochemical pActivity 4.8); FTL (biochemical pActivity 4.47); MAPT (biochemical pActivity 4.65)
PD231818: RORC (biochemical pActivity 4.8); GFER (biochemical pActivity 5.14); KDM4E (biochemical pActivity 4.4)
WAY-358939: RORC (biochemical pActivity 4.8); IMPA1 (biochemical pActivity 7.65); ALDH1A1 (biochemical pActivity 4.5)
PD230644: RORC (biochemical pActivity 4.8); LMNA (biochemical pActivity 5.2)
PD227491: RORC (biochemical pActivity 4.8); MAPT (biochemical pActivity 4.9); ALDH1A1 (biochemical pActivity 4.9)
ML359: RORC (biochemical pActivity 4.8); P4HB (biochemical pActivity 6.6); DNAB (biochemical pActivity 4.0)
ATRAZINE: RORC (biochemical pActivity 4.8); PETD (biochemical pActivity 6.73)
WAY-325415: RORC (biochemical pActivity 4.8); POLB (biochemical pActivity 4.0)
P-Tolylthiourea: RORC (biochemical pActivity 4.8); PPO2 (biochemical pActivity 5.85)
WAY-345932: RORC (biochemical pActivity 4.82)
